Organism: Xenopus laevis
Source: Alliance of Genome Resources disease annotations
Evidence codes: IEA electronic annotation

Associated genes (1):
- glmn.L (glomulin, FKBP associated protein L homeolog): implicated via orthology, IEA based on GLMN (Hsa)

Disease: glomangioma
A benign perivascular tumor that is a morphologic variant of the glomus tumor characterized by the presence of dilated veins, surrounded by small clusters of glomus cells. Glomangiomas are most often present in patients with multiple lesions.
Identifier: DOID:2436
Synonyms: Glomus Tumors, Multiple; Glomus Vagale Tumors; Glomuvenous Malformation; Glomuvenous malformations; GVM; multiple glomangiomas
Parent terms: is a autosomal dominant disease; is a glomus tumor; is a benign perivascular tumor
